Organism: Homo sapiens
Source: Human Protein Atlas

Genes (78):
- ACTA2 (actin alpha 2, smooth muscle)
- ACTG2 (actin gamma 2, smooth muscle)
- ACTN1 (actinin alpha 1)
- ADCY5 (adenylate cyclase 5)
- ASB2 (ankyrin repeat and SOCS box containing 2)
- B4GALNT1 (beta-1,4-N-acetyl-galactosaminyltransferase 1)
- BRSK1 (BR serine/threonine kinase 1)
- C3orf70 (chromosome 3 open reading frame 70)
- CACNA1H (calcium voltage-gated channel subunit alpha1 H)
- CALD1 (caldesmon 1)
- CAP2 (cyclase associated actin cytoskeleton regulatory protein 2)
- CASQ2 (calsequestrin 2)
- CCDC3 (coiled-coil domain containing 3)
- CCN3 (cellular communication network factor 3)
- CHD5 (chromodomain helicase DNA binding protein 5)
- CNN1 (calponin 1)
- COX7A1 (cytochrome c oxidase subunit 7A1)
- CSPG4 (chondroitin sulfate proteoglycan 4)
- DES (desmin)
- DNAJB5 (DnaJ heat shock protein family (Hsp40) member B5)
- FBLIM1 (filamin binding LIM protein 1)
- FLNA (filamin A)
- FLNC (filamin C)
- FOXC2 (forkhead box C2)
- FOXL1 (forkhead box L1)
- GRIK5 (glutamate ionotropic receptor kainate type subunit 5)
- HABP4 (hyaluronan binding protein 4)
- HSPB6 (heat shock protein family B (small) member 6)
- HSPB7 (heat shock protein family B (small) member 7)
- HTR1B (5-hydroxytryptamine receptor 1B)
- IL17B (interleukin 17B)
- IRAG1 (inositol 1,4,5-triphosphate receptor associated 1)
- ITIH3 (inter-alpha-trypsin inhibitor heavy chain 3)
- JPH2 (junctophilin 2)
- KCNMB1 (potassium calcium-activated channel subfamily M regulatory beta subunit 1)
- KCNQ4 (potassium voltage-gated channel subfamily Q member 4)
- LDB3 (LIM domain binding 3)
- LMOD1 (leiomodin 1)
- LPP (LIM domain containing preferred translocation partner in lipoma)
- MARK1 (microtubule affinity regulating kinase 1)
- MSRB3 (methionine sulfoxide reductase B3)
- MUSTN1 (musculoskeletal, embryonic nuclear protein 1)
- MYH11 (myosin heavy chain 11)
- MYL6 (myosin light chain 6)
- MYL9 (myosin light chain 9)
- MYOCD (myocardin)
- MYOZ2 (myozenin 2)
- NCS1 (neuronal calcium sensor 1)
- NTF3 (neurotrophin 3)
- PDLIM3 (PDZ and LIM domain 3)
- PDLIM5 (PDZ and LIM domain 5)
- PDLIM7 (PDZ and LIM domain 7)
- PIP5K1C (phosphatidylinositol-4-phosphate 5-kinase type 1 gamma)
- PLN (phospholamban)
- PNCK (pregnancy up-regulated nonubiquitous CaM kinase)
- PPP1R14A (protein phosphatase 1 regulatory inhibitor subunit 14A)
- RAMP1 (receptor activity modifying protein 1)
- RCAN2 (regulator of calcineurin 2)
- RTL8C (retrotransposon Gag like 8C)
- S1PR3 (sphingosine-1-phosphate receptor 3)
- SCUBE3 (signal peptide, CUB domain and EGF like domain containing 3)
- SELENOM (selenoprotein M)
- SEPTIN5 (septin 5)
- SH3BGR (SH3 domain binding glutamate rich protein)
- SLC6A8 (solute carrier family 6 member 8)
- SMTN (smoothelin)
- SORBS1 (sorbin and SH3 domain containing 1)
- SPEG (striated muscle enriched protein kinase)
- STK38L (serine/threonine kinase 38 like)
- SYNPO2 (synaptopodin 2)
- TAGLN (transgelin)
- TEAD3 (TEA domain transcription factor 3)
- TGFB1I1 (transforming growth factor beta 1 induced transcript 1)
- TINAGL1 (tubulointerstitial nephritis antigen like 1)
- TPM1 (tropomyosin 1)
- TPM2 (tropomyosin 2)
- TSPAN2 (tetraspanin 2)
- WFDC1 (WAP four-disulfide core domain 1)

Gene class: Lung - Smooth muscle cells (cell type enriched in tissue)
